# Intraflagellar Transport: Retrograde Transport

Organism: Homo sapiens
Source: Enrichr library Elsevier Pathway Collection
Set type: genes taking part in a curated pathway
Resource: http://www.transgene.ru/disease-pathways/

Genes (36):
BBIP1, BBS1, BBS2, BBS4, BBS5, BBS7, BBS9, DYNC2H1, DYNC2LI1, IFT122, IFT140, IFT172, IFT20, IFT22, IFT25, IFT27, IFT38, IFT43, IFT46, IFT52, IFT54, IFT56, IFT57, IFT70B, IFT74,
IFT80, IFT81, IFT88, KIF3A, KIF3B, KIFAP3, MAPRE1, TTC21B, TTC8, WDR19, WDR35
